hormone binding
Homo sapiens, Gene Ontology annotations

Binding to an hormone, a naturally occurring substance secreted by specialized cells that affect the metabolism or behavior of cells possessing functional receptors for the hormone. Hormones may be produced by the same, or different, cell as express the receptor.

Identifier: GO:0042562
Parent terms: is a binding
Child terms with annotated genes: androgen binding (5); peptide hormone binding (46); choriogonadotropin hormone binding (1); epidermal growth factor binding (4); epinephrine binding (6); adiponectin binding (3); thyroid hormone binding (5); estrogen binding (1); steroid hormone binding (6)
Aspect: molecular function
Evidence codes: IBA biological aspect of ancestor; IDA direct assay; IEA electronic annotation; IPI physical interaction

Genes annotated directly (8):
- ABHD2 (abhydrolase domain containing 2, acylglycerol lipase): enables, IDA PMID:26989199
- AMHR2 (anti-Mullerian hormone receptor type 2): enables, IPI with AMH PMID:14750901
- LRP2 (LDL receptor related protein 2): enables, IBA
- MLNR (motilin receptor): enables, IPI with Motilin PMID:10381885
- MTNR1A (melatonin receptor 1A): enables, IPI with melatonin PMID:10531408
- NPR1 (natriuretic peptide receptor 1): enables, IPI with NPPB PMID:12547834
- NPR2 (natriuretic peptide receptor 2): enables, IPI with NPPC PMID:1672777
- NPR3 (natriuretic peptide receptor 3): enables, IPI with NPPA, NPPB, NPPC PMID:16870210

Genes annotated directly: enables, IEA (7):
RXFP1, TTR, MC5R, CRYM, CALR, MC1R, MCHR1

Further genes annotated to more specific terms (73):
CRHBP, RXFP2, ATP1A3, EGFR, ADIPOR2, SLC39A9, ATP1A2, SLC40A1, LEPR, CMKLR2, GHRHR, APP, INHBA, THRB, CRHR2, RAMP2, NR3C1, CRHR1, FSHR, HCRTR1, GALR3, ECE1, CMKLR1, CDH13, HCRTR2,
PIK3R1, DRD4, PTH1R, GIPR, CALCRL, GHR, CCKAR, ATP1A1, GPER1, AVPR1A, GALR1, INSR, THRA, IGF1R, RAMP1, VIPR1, ADIPOR1, MC3R, SULT2B1, NPY4R, CCKBR, PDE3A, SCTR, IL23R, ALDH1A3,
GHSR, AR, ALDH1A1, ACVR1, IDE, ADRA2B, ADRA2C, ADRA2A, TSPO, PRLR, SEC61B, CTSH, SHC1, SHBG, EDNRB, CALCR, LHCGR, GALR2, RNLS, C2CD2L, NRDC, CSF2RA, ADRB3
